# SPI1 (Spi-1 proto-oncogene)

Organism: Homo sapiens
Source: ChEA3, Enrichr query co-occurrence library
Content: the 300 genes that most often appear with the factor in gene lists submitted for enrichment analysis

Co-occurring genes (299):
TYROBP, ITGB2, FCER1G, LAPTM5, HCK, MYO1F, CTSS, PLEK, CD53, CYBB, CSF1R, NCF4, ALOX5AP, CYTH4, TOX4, PTPRC, HCLS1, NCF2, ITGAM, C1QB, RAC2, LY86, NCKAP1L, IRF8, CD14,
CD74, AIF1, C1QA, MPEG1, C1QC, CD68, FERMT3, FYB1, C3AR1, CORO1A, SLC11A1, SELPLG, TNFRSF1B, FGR, NCF1, CSF3R, CSF2RB, FOS, ARHGDIB, LCP2, INPP5D, SLC15A3, DOCK2, IGSF6, CYBA,
ITGAX, CD86, C5AR1, HOOK3, CEBPB, SEPSECS, CLEC7A, CD52, CCR1, PTPN6, VAV1, PTAFR, IKZF1, SRGN, IL10RA, LYN, FCGR3A, CD48, WAS, CD44, LST1, COTL1, CD84, IL1B, CD37,
TGFBI, LSP1, TLR2, IFI30, ITGAL, MS4A4A, APBB1IP, LAIR1, PLD4, S100A9, CAPG, SASH3, SYK, CXCL10, SAMSN1, TBXAS1, S100A8, BTK, FCGR2B, IRF1, ARHGAP30, LRRC25, JUNB, RUNX1, MSR1,
PIK3AP1, MAFB, GRN, PARVG, UNC93B1, PLAUR, NFAM1, HMOX1, LGALS3, SIRPA, CTSC, CEBPD, FGL2, ARPC1B, CD300A, EGR1, IFITM3, ICAM1, SLC7A8, MNDA, CXCR4, BIN2, VIM, DDR2, RGS1,
MYO1G, TNFAIP2, FXYD5, IRF5, TGFB1, STAT1, SOCS3, PILRA, THEMIS2, ARHGAP9, PIK3R5, TREM2, HAVCR2, CXCL16, GPR65, GMFG, TIMP1, ADGRE1, BCL3, CFP, LILRB4, ATF3, CCL5, LGALS1, MMP9,
TCIRG1, BASP1, CEBPA, DLEC1, IL2RG, S100A4, CCL2, EMP3, PYCARD, LILRB1, FGD2, ANXA1, IRF7, JUN, SELL, ARHGAP45, UCP2, CASP1, GPSM3, PRKCB, FES, LGMN, APOE, FPR1, CXXC1,
AURKB, CD180, RNASE6, CCR5, STAB1, FLI1, C3, CD93, ADAM8, MYC, CTSB, ALOX5, ZFP36, LGALS13, NLRP3, EVI2A, CTSZ, PLCG2, PLA2G7, GBP2, AOAH, CX3CR1, TINAGL1, LMO2, ZEB2,
CDKN1A, CSF2RA, WDFY4, CD83, HOOK2, CD33, GPR183, CD300LF, RGS18, CLEC12A, EVI2B, S100A6, TIPE2, CD4, IL1RN, S100A11, BHLHE40, SLC7A7, NRROS, LGALS9, B2M, ITM2C, IL7R, CTSH, ARHGAP25,
RGS10, PSTPIP1, TRAF3, PLCB2, CST7, NCOA3, THBS1, CCL3, TLR8, PLEKHO2, LYZ, ETS1, LYL1, FCGR2A, CSTB, DOCK8, TLR1, TLR7, SLC16A3, PIK3CG, F13A1, CYTIP, DUSP12, ANXA2, STAT3,
CCR2, GPNMB, RASSF2, NFKBIA, SH3BGRL3, KLF4, DOK2, SLC38A1, MS4A6A, MTCH1, MSN, TNFAIP3, DOK3, ACTB, TFEC, LCN2, EFHD2, CIITA, RGS2, PLPPR3, LITAF, RUNX3, CCL4, TLR4, PXDN,
ARRB2, ADAP2, FMNL1, ISG15, IFIT3, CD163, KLF6, PLBD1, PKN1, MEF2C, VCAN, NAPSA, BLNK, PTGS2, EGR2, LPXN, P2RY6, TNF, MCL1, P2RY13, TAGLN2, PSMB8, IFITM2, KCTD12
